# tRNA N(6)-L-threonylcarbamoyladenine synthase activity

Organism: Aspergillus nidulans FGSC A4
Source: Gene Ontology annotations
Aspect: molecular function
Evidence codes: IEA electronic annotation

Catalysis of the reaction: L-threonylcarbamoyladenylate + adenine(37) in tRNA = AMP + N(6)-L-threonylcarbamoyladenine(37) in tRNA.

Genes annotated directly (2):
- ANIA_08780 (uncharacterized protein): enables, IEA
- kae1 (tRNA N6-adenosine threonylcarbamoyltransferase): enables, IEA

Identifier: GO:0061711
Synonyms: N(6)-L-threonylcarbamoyladenine synthase activity; t6A synthase activity
Parent terms: is a acyltransferase activity, transferring groups other than amino-acyl groups; is a catalytic activity, acting on a tRNA
